Lactoylglutathione lyase (GLO1)
Therapeutic Target Database, clinical trial target

Gene: GLO1
Synonyms: S-D-lactoylglutathione methylglyoxal lyase; Methylglyoxalase; Ketone-aldehyde mutase; Glyoxalase I; GlxI; Glx I; GLO1; Aldoketomutase
Class: Carbon-sulfur lyases
EC number: EC 4.4.1.5
Function: Catalyzes the conversion of hemimercaptal, formed from methylglyoxal and glutathione, to S-lactoylglutathione. Involved in the regulation of TNF-induced transcriptional activity of NF- kappa-B. Required for normal osteoclastogenesis.

Drugs by highest clinical status
Phase 2: BAICALEIN (inhibitor)
Phase 1: NARINGENIN (inhibitor)
Investigative: S-(N-butyl-N-hydroxycarbamoyl)glutathione (inhibitor); S-(N-heptyl-N-hydroxycarbamoyl)glutathione (inhibitor); S-(N-propyl-N-hydroxycarbamoyl)glutathione (inhibitor); S-(N-Hydroxy-N-Iodophenylcarbamoyl)Glutathione (inhibitor); S-(N-pentyl-N-hydroxycarbamoyl)glutathione (inhibitor); S-(N-methyl-N-hydroxycarbamoyl)glutathione (inhibitor); S-(N-4bromophenyl-N-hydroxycarbamoyl)glutathione (inhibitor); S-(N-4chlorophenyl-N-hydroxycarbamoyl)glutathione (inhibitor); S-(N-ethyl-N-hydroxycarbamoyl)glutathione (inhibitor); S-Benzyl-Glutathione (inhibitor); PELARGONIDIN CHLORIDE (inhibitor); S-p-bromobenzyl glutatione (inhibitor); CYANIDIN (inhibitor); S-P-Nitrobenzyloxycarbonylglutathione (inhibitor); S-(N-hexyl-N-hydroxycarbamoyl)glutathione (inhibitor); S-(N-phenyl-N-hydroxycarbamoyl)glutathione (inhibitor); KAEMPFEROL (inhibitor); 2-Sulfhydryl-Ethanol (inhibitor)
